Organism: Homo sapiens
Source: miEAA, GO Annotations indirect mature

microRNAs (5):
hsa-miR-1295b-3p, hsa-miR-15a-3p, hsa-miR-4717-5p, hsa-miR-488-5p, hsa-miR-5704

microRNA set: ameloblast differentiation (GO:0036305)
